Organism: Mus musculus
Source: Alliance of Genome Resources disease annotations
Evidence codes: TAS traceable author statement

Associated genes (3):
- Itga6 (integrin alpha 6): implicated, TAS (Itga6<tm1Egl>) PMID:8673141
- Lamb3 (laminin, beta 3): implicated, TAS (Lamb3<IAP>) PMID:9271670; TAS (Lamb3<tm1.1Hosc>) PMID:25350318
- Lamc2 (laminin, gamma 2): implicated, TAS (Lamc2<tm1Uit>) PMID:14632187

Disease: junctional epidermolysis bullosa Herlitz type
A junctional epidermolysis bullosa characterized by autosomal recessive inheritance of severe blisters and extensive erosions, localized to the skin and mucous membranes, resulting in a failure to thrive and that has material basis in mutations in any 1 of the 3 genes encoding the subunits of laminin-5: LAMA3, LAMB3, and LAMC2. The Herlitz type is more severe than the related non-Herlitz type of junctional epidermolysis bullosa.
Identifier: DOID:0060737
Synonyms: epidermolysis bullosa junctionalis, Herlitz type; Epidermolysis Bullosa Letali; epidermolysis bullosa letalis; Herlitz-Pearson-type epidermolysis bullosa; JEB-H; JEB-Herlitz type
Parent terms: is a autosomal recessive disease; is a junctional epidermolysis bullosa
